GO term: solute:potassium antiporter activity
Species: Arabidopsis thaliana
Database: Gene Ontology annotations
Description: Catalysis of the active transport of a potassium ion across a membrane by a mechanism whereby two or more species are transported in opposite directions in a tightly coupled process not directly linked to a form of energy other than chemiosmotic energy.
Identifier: GO:0022821
Synonyms: potassium ion antiporter activity
Parent terms: is a potassium ion transmembrane transporter activity; is a metal cation:monoatomic cation antiporter activity
Child terms with annotated genes: potassium:proton antiporter activity (17)
Aspect: molecular function
Evidence codes: IBA biological aspect of ancestor; IGI genetic interaction

Genes annotated directly (2):
- ZIFL1 (zinc induced facilitator-like 1): enables, IGI with SGD:S000001383 PMID:23524662; IBA
- ZIF1 (zinc induced facilitator 1): enables, IBA

Further genes annotated to more specific terms (17):
NHX3, KEA6, KEA4, SOS1, KEA2, NHX5, NHX8, NHX1, KEA3, NRT1.5, NHX6, cemA, KEA1, KEA5, NHX2, NHX4, AT4G31040
